# abdominal 2 ventral longitudinal muscle cell

Organism: Drosophila melanogaster
Source: FlyBase phenotype annotations (phenotypic class, or the anatomical structure affected)

Any muscle cell (FBbt:00005074) that is part of some abdominal 2 ventral longitudinal muscle (FBbt:00058528).

Genes whose perturbation gives this phenotype (1):
- insc (inscuteable): insc<3> PMID:9347916

Further genes annotated to more specific terms (6):
- Fas3 (Fasciclin 3)
- if (inflated)
- mys (myospheroid)
- numb (numb)
- rho (rhomboid)
- Tig (Tiggrin)

Identifier: FBbt:00000711
Synonyms: A2 VL cell
Parent terms: is a A1-7 ventral longitudinal muscle cell; is a abdominal 2 longitudinal muscle cell; part of abdominal 2 ventral longitudinal muscle
Child terms with annotated genes: muscle cell of abdominal 2 ventral longitudinal muscle 1 (3); muscle cell of abdominal 2 ventral longitudinal muscle 2 (1); muscle cell of abdominal 2 ventral longitudinal muscle 3 (2); muscle cell of abdominal 2 ventral longitudinal muscle 4 (4)
